Organism: Homo sapiens
Source: Enrichr library Rare Diseases GeneRIF ARCHS4 Predictions
Set type: genes associated with a disease
Resource: https://www.ncbi.nlm.nih.gov/gene/about-generif

Genes (200):
PNMA1 TUBB2A WASF1 VCP PIP5K1C CDC37 SYT11 PPP2R5B RTL8C GPS1 CCDC124 TSPYL4 RNF40 CEP170 STMN4 NT5C3B ATP6V0E2 NGRN STUB1 SERINC1 TAOK2 SLC39A13 NCKAP5L RAB6A SPTAN1
PPP5C PCDHB2 PCDHGB6 SGTA FNBP1L TUBG2 ARF1 GPAA1 PLEKHM2 HSF1 MLF2 KLHDC3 SLC39A3 CNN3 ENO2 APLP1 UBA1 NDRG4 AKAP8L PRCC AP2M1 HDAC5 MCRIP1 HOMER3 RAB11B
FAM187B2P JPT1 BMERB1 RAB3A MAGED2 B4GALNT4 ZBTB45 TOLLIP PJA1 KLC1 INTS15 KEAP1 DIRAS1 DPYSL5 TRMT61A RTN1 CLIP3 SPATA2L ATN1 PUF60 SMARCB1 CBX8 RBM42 PTPRS TERF2IP
CRMP1 KCTD13 LMTK3 ESS2 CTNNA2 ACTG1 YWHAH WDR24 PRELID3A KIF1B ACTR1A PCBP4 KIF1A ECSIT RPTOR MRFAP1 TRPC4AP APBB1 SHISA4 KLC2 MLLT11 DAGLA NAP1L3 KCTD17 YWHAQ
PI4KB NEURL4 AGAP3 CDK5 TMEM184B REEP2 MARK4 FAM50A ZNF358 NDFIP1 ACAP3 RIPOR1 FXYD6 FAAP100 VAMP2 RHEB PDLIM7 XXBAC-B562F10.12 ARL8A CLCN4 B4GAT1 MAPRE3 FSCN1 RP11-343C2.11 ZBTB17
TTC36 PLD3 DHX30 SUPT5H CRIP2 PLPPR2 USP11 MAGED4B SCAF1 MAP7D1 GDI1 ACOT7 EXOC7 BLCAP GNL1 SAFB MAP4 UBTD1 DBN1 ZFTRAF1 GGT7 MTCH1 INA OLFM1 PNPLA6
VAT1 CELF3 TUBB2BP1 TOM1L2 TNK1 ADRM1 TMEM175 UCHL1 FEZ1 HK1 PPFIA3 AKT1S1 TMEM59L CUEDC2 ZNF205 SIN3B CCDC106 TUBB3 NACC2 ACAD9 HSPA12A SLC25A22 ATP6AP1 RUSC2 DOHH
CKB PODXL2 FAM219A PPP2R1A KIF3C CDK16 POMT1 UBC FLYWCH2 CLPTM1 DCTN1 USP5 HGS ABHD8 DAPK3 RRAGA TUBB2B CCDC85B RTN3 ATP6V0C MAGED1 DPYSL4 CLIP2 NDUFV1 TUBA1A

Gene set: Giant axonal neuropathy
